# PMC5342737-oncotarget-07-75235-s003.xls-match 19 10 2015 Heartliver nor-Supplementary Table 2 MYC Interacting Genes That Are Significantly MYC

Organism: Homo sapiens
Source: Enrichr library Rummagene transcription factors
Set type: gene sets mined from supplementary tables of open-access papers
Resource: https://rummagene.com/

Genes (641):
AADAT AASS ABCB7 ABCG1 ABL1 ACACB ACBD4 ACBD5 ACD ACHE ACO1 ACOT1 ACOT2 ACVR1 ADCY2 ADCY9 AHR AIFM2 AKAP13 ALB ALCAM ALDH9A1 ALDOA ALX1 AMBP
ANGPTL4 ANPEP ANXA5 ANXA7 AP2B1 APAF1 APH1B APOB AQP1 ARCN1 ARF3 ARF6 ARG1 ARHGEF10 ARHGEF28 ARID5B ASNS ASPH ATG3 ATP2A3 ATP6V1H ATP7B ATP8B1 AURKA AXIN1
AXIN2 B2M BABAM2 BACE1 BAX BCAR1 BCL2L11 BCL3 BCL6 BCL9L BCR BECN1 BHLHA15 BIRC2 BLNK BMP2 BMP7 BNIP3 BRCA1 BRD4 BTG2 CA2 CA3 CAMK1 CAMK2D
CAMK2G CAND2 CASP3 CASP7 CAV1 CBS CBX2 CBX8 CCNA1 CCND1 CCND2 CCND3 CCNE1 CCNF CCNG1 CD2 CD22 CD36 CD44 CD48 CD5 CD79A CD8A CDC37 CDC42EP1
CDH1 CDH2 CDK1 CDK2 CDKN2C CDYL CEBPE CFI CFLAR CFP CHAF1B CHEK2 CHSY1 CPS1 CREBBP CREM CSK CSNK1D CSPP1 CSRP2 CTF1 CTNND1 CTSD CTTN CUL4B
CYP17A1 CYP1A2 CYTH1 CYTH2 DACT1 DAGLA DAO DAP DBI DCN DEAF1 DECR2 DENND4A DEPTOR DHFR DHFR2 DHX8 DHX9 DIABLO DIP2B DKK3 DLL1 DLL4 DNA2 DNM2
DPYD DSP DSTN DUSP12 DUSP4 DUSP6 DVL1 DVL1P1 DVL3 E2F1 E2F4 E2F5 E2F7 E2F8 ECE1 ECHS1 EFNA5 EGFR EGLN3 EGR1 EHBP1 EID2 EIF3A EIF4EBP2 ELAVL1
EML4 ENC1 ENG ENO3 EP300 EPAS1 EPHA1 EPHA2 EPO ERCC6 ESR1 ESR2 ETFA EXOC4 EXOSC8 EXPH5 EXT1 F10 F3 F5 FABP1 FAF2 FAT1 FBL FGFR1
FHIT FN1 FNDC3A FOSL2 FOXO1 FOXO4 FUBP1 FXR2 FZD1 FZD4 FZD7 FZD8 G3BP1 GAA GABBR2 GAP43 GAS1 GAS6 GATA2 GBF1 GCAT GCDH GCK GCNT2 GFER
GFPT1 GJB1 GJB2 GLS2 GLUL GMPS GNA11 GNAO1 GNL3L GNMT GP1BA GPAM GPS1 GPT GRB10 GRB7 GRIA2 GSR GTF2F1 GZMM H2AX HCCS HCK HDAC11 HDAC3
HECTD3 HELZ HGF HGS HIVEP2 HMOX1 HOXB4 HP HPR HRAS HRC HSD17B4 HSPA2 ICAM1 ID3 IFIT2 IFITM2 IFITM3 IFT43 IFT88 IGF1 IGFBP2 IGFBP7 IKBKB IKZF3
IL16 IL2RB IL2RG IL6R IL7 INPP5E IRF2 IRF3 ITGA3 ITGAL ITGAV ITGB5 JAG1 JUNB JUP KALRN KAT6B KAT7 KCNJ3 KDM6B KIF12 KIT KLF9 KRT7 LAP3
LATS1 LBR LCK LDLR LFNG LGALS3 LIG1 LMNA LMNB2 LMO7 LRP1 LRRK2 LSP1 LY6E MAD1L1 MADD MAGI1 MAML1 MAML3 MANF MAP2K2 MAP3K13 MAP3K3 MAP3K8 MAP7D1
MAPK3 MARK3 MBP MCAM MCC MCM8 MCRIP2 MCTP2 MDC1 MED16 MEF2A MEF2C MET METAP2 MFGE8 MGAT5 MGST1 MINDY1 MKKS MMP14 MMS19 MRTFA MTA1 MTA2 MTHFD1
MTM1 MYB MYO1E MYO3B MYO5A NCAPD3 NCKAP1 NCSTN NDRG1 NDRG3 NECTIN1 NEDD9 NF1 NFATC1 NFATC2 NFIA NFX1 NFYB NGF NHERF1 NHLRC1 NLRP6 NME1-NME2 NME2 NME2P1
NOL11 NOLC1 NOTCH1 NPPA NPR1 NR1H3 NR1I2 NR1I3 NR2F2 NR3C2 NR5A2 NRIP1 NRXN1 NSD2 NTF3 NTRK1 NTRK2 NXF1 OLFM1 ONECUT1 OSMR PAK1 PAK2 PARN PARP1
PARP2 PCBD1 PCK1 PCK2 PCSK5 PCSK7 PDGFA PDSS1 PEX14 PFKFB3 PFKM PGRMC1 PHB2 PHF10 PHLDB2 PHLPP1 PI4KB PIGR PIK3C2A PIK3CB PIM1 PIM3 PLAU PLAUR PLCG1
PLEC PLEK PLEKHG4 PLG PLK3 PLOD2 PMEL PML PMP22 POLA1 POLD1 POLDIP3 POLI POLR2A POLR2B POLR3D PPARG PPARGC1A PPP1R15A PPP2CA PPP2R1B PPRC1 PRKCA PRKCD PRKN
PROC PRPF8 PSEN2 PSMA7 PSMB5 PSMC4 PTPN1 PTPN12 PTPN7 PTPN9 PYGB PYGL RAB11FIP5 RAC2 RAD21 RAD52 RANGAP1 RAP1A RAP1GAP RAPGEF3 RB1 RBL2 RECK REEP5 REV3L
RFC1 RFC4 RFX1 RIN2 RIPK1 RNASEH1 RND2 RND3 RNF4 RNH1 RPS6KA3 RRAS RRS1 RTN2 RXRA S100A10 S1PR1 SARS2 SBNO2 SCAP SCARB1 SCARF1 SCD SDC1 SDC4
SDHAF2 SEC24B SEMA3F SENP3 SERPINE2 SETD7 SH3BP4 SH3KBP1 SHMT1 SHQ1 SIK1 SIN3B SIRT7 SKIC2 SLC11A1 SLC11A2 SLC1A2 SLC1A5 SLC25A10 SLC25A11 SLC25A4 SLC2A1 SLC2A5 SLC67A1 SLC6A13
SMAD3 SMAD9 SMARCD1 SMC6 SMOX SMTN SMYD2 SNAI1 SNAI2 SOCS2 SOCS3 SOD3 SOS1 SOX5 SPIN1 SPN SPNS1 SPTLC1 SRGAP3 SRPX2 SRRM2 STAM STAT2 SYK SYT11
SYVN1 TACC1 TAF6 TANC1 TAOK3 TBC1D4 TCEA3 TCF21 TERT TEX2 TFF3 TFPI TGFA TGIF1 TIAM1 TIMELESS TK1 TKT TLE1 TLR3 TMEM11 TMPRSS2 TNFRSF19 TNFRSF1B TNFSF13B
TNIK TNNT1 TOR1A TOX3 TP53 TP53BP2 TP53INP1 TP63 TPD52 TPST2 TRAF2 TRAF3 TRAF6 TRIM25 TRIM37 TRPV4 TSPO TTF1 TUBA1A TUBB6 TUBG1 TUFT1 UBC UBE2E2 UBE2E3
UBE2H UBTF UFC1 UGCG UNG USP1 USP28 USP48 VAV2 VCL VCP VPS52 VWF WASL WDTC1 WEE1 WNT2B WNT5A WNT6 WNT9B XRN1 YAP1 YWHAB YY1 ZAP70
ZBTB16 ZBTB17 ZBTB32 ZBTB40 ZBTB7A ZEB2 ZFAND5 ZFHX3 ZFP1 ZFP36L1 ZMIZ1 ZMYM4 ZNF703 ZNF704 ZYX ZZEF1

Study: PMC5342737
